Organism: Xenopus tropicalis
Source: Alliance of Genome Resources disease annotations
Further genes annotated only to more specific terms: 402
Evidence codes: IEA electronic annotation

Associated genes (53):
- manf (mesencephalic astrocyte-derived neurotrophic factor): implicated via orthology, IEA based on MANF (Hsa)
- map2k6 (mitogen-activated protein kinase kinase 6): implicated via orthology, IEA based on MAP2K6 (Hsa)
- LOC100498083 (trypsin): marker via orthology, IEA based on PRSS2 (Hsa)
- amacr (alpha-methylacyl-CoA racemase): marker via orthology, IEA based on AMACR (Hsa)
- phb1 (prohibitin 1): marker via orthology, IEA based on PHB1 (Hsa)
- prss2 (serine protease 2): marker via orthology, IEA based on PRSS2 (Hsa)
- smad4 (SMAD family member 4): marker via orthology, IEA based on SMAD4 (Hsa)
- kdrl (kinase insert domain receptor like): marker via orthology, IEA based on FLT1 (Hsa)
- jun (jun proto-oncogene): marker via orthology, IEA based on JUN (Hsa) | implicated via orthology, IEA based on JUN (Hsa)
- igf1 (insulin like growth factor 1): marker via orthology, IEA based on Igf1 (Rno)
- LOC116406450 (trypsin-like): marker via orthology, IEA based on PRSS2 (Hsa)
- cdkn1b (cyclin-dependent kinase inhibitor 1B (p27, Kip1)): marker via orthology, IEA based on CDKN1B (Hsa)
- kat5 (K(lysine) acetyltransferase 5): marker via orthology, IEA based on KAT5 (Hsa)
- fgf8 (fibroblast growth factor 8): marker via orthology, IEA based on FGF8 (Hsa)
- hdac1 (histone deacetylase 1): marker via orthology, IEA based on HDAC1 (Hsa)
- aurka (aurora kinase A): marker via orthology, IEA based on AURKA (Hsa)
- ptgs2 (prostaglandin-endoperoxide synthase 2): marker via orthology, IEA based on PTGS2 (Hsa) | implicated via orthology, IEA based on PTGS2 (Hsa)
- carm1 (coactivator associated arginine methyltransferase 1): marker via orthology, IEA based on CARM1 (Hsa)
- insr (insulin receptor): marker via orthology, IEA based on INSR (Hsa)
- prss1 (serine protease 1): marker via orthology, IEA based on PRSS2 (Hsa)
- LOC116412104 (trypsin-like): marker via orthology, IEA based on PRSS2 (Hsa)
- rxra (retinoid X receptor alpha): marker via orthology, IEA based on Rxra (Rno)
- prss8 (serine protease 8): marker via orthology, IEA based on PRSS8 (Hsa)
- try10 (trypsin 10): marker via orthology, IEA based on PRSS2 (Hsa)
- map2k4 (mitogen-activated protein kinase kinase 4): marker via orthology, IEA based on MAP2K4 (Hsa)
- apex1 (APEX nuclease (multifunctional DNA repair enzyme) 1): marker via orthology, IEA based on APEX1 (Hsa) | implicated via orthology, IEA based on APEX1 (Hsa)
- serpinf1 (serpin peptidase inhibitor, clade F (alpha-2 antiplasmin, pigment epithelium derived factor), member 1): implicated via orthology, IEA based on SERPINF1 (Hsa)
- mad1l1 (mitotic arrest deficient 1 like 1): implicated via orthology, IEA based on MAD1L1 (Hsa)
- aurkb (aurora kinase B): marker via orthology, IEA based on AURKB (Hsa)
- sod2 (superoxide dismutase 2): implicated via orthology, IEA based on SOD2 (Hsa)
- LOC101730924 (trypsin): marker via orthology, IEA based on PRSS2 (Hsa)
- LOC496623 (uncharacterized LOC496623): marker via orthology, IEA based on PRSS2 (Hsa)
- acvr2a (activin A receptor type 2A): implicated via orthology, IEA based on ACVR2A (Hsa)
- btg2 (BTG family member 2): marker via orthology, IEA based on BTG2 (Hsa)
- csf1r (colony stimulating factor 1 receptor): marker via orthology, IEA based on CSF1R (Hsa)
- cdk1 (cyclin-dependent kinase 1): implicated via orthology, IEA based on CDK1 (Hsa)
- slc30a4 (solute carrier family 30 (zinc transporter), member 4): marker via orthology, IEA based on SLC30A4 (Hsa)
- st14 (suppression of tumorigenicity 14): marker via orthology, IEA based on ST14 (Hsa)
- bsg (basigin (Ok blood group)): implicated via orthology, IEA based on BSG (Hsa)
- esr2 (estrogen receptor 2): marker via orthology, IEA based on ESR2 (Hsa)
- areg (Amphiregulin): marker via orthology, IEA based on AREG (Hsa)
- LOC101730988 (trypsin): marker via orthology, IEA based on PRSS2 (Hsa)
- LOC105945797 (trypsin): marker via orthology, IEA based on PRSS2 (Hsa)
- tp63 (tumor protein p63): marker via orthology, IEA based on TP63 (Hsa)
- wnt11 (Wnt family member 11): marker via orthology, IEA based on WNT11 (Hsa)
- timp4 (TIMP metallopeptidase inhibitor 4): marker via orthology, IEA based on TIMP4 (Hsa)
- fgf6 (fibroblast growth factor 6): marker via orthology, IEA based on FGF6 (Hsa)
- rela (RELA proto-oncogene, NF-kB subunit): marker via orthology, IEA based on RELA (Hsa)
- fzd4 (frizzled class receptor 4): marker via orthology, IEA based on FZD4 (Hsa)
- map2k7 (mitogen-activated protein kinase kinase 7): marker via orthology, IEA based on MAP2K7 (Hsa)
- acp3 (acid phosphatase 3): implicated via orthology, IEA based on ACP3 (Hsa)
- map3k7 (mitogen-activated protein kinase kinase kinase 7): implicated via orthology, IEA based on MAP3K7 (Hsa)
- atm (ATM serine/threonine kinase): marker via orthology, IEA based on ATM (Hsa)

Disease: prostate disease
Pathological processes involving the PROSTATE or its component tissues.
Identifier: DOID:47
Synonyms: prostatic disease; prostatic diseases
Parent terms: is a male reproductive system disease
Child terms with annotated genes: prostatic hypertrophy (25); prostate calculus (1); prostatitis (8); Prostatic Neoplasms (427)
